# abnormal calcium ion transport

Organism: Xenopus laevis
Source: Xenbase phenotype annotations

Abnormal calcium ion transport.

Genes whose perturbation gives this phenotype (2):
- cacna1h.L (calcium channel, voltage-dependent, T type, alpha 1H subunit L homeolog): morpholino injection PMID:26489462
- cacna1h.S (calcium channel, voltage-dependent, T type, alpha 1H subunit S homeolog): morpholino injection PMID:26489462

Identifier: XPO:0131701
